Gene set: rhombomere 4 morphogenesis (GO:0021661)
Species: Danio rerio
Database: FishEnrichr library GO Biological Process GeneRIF
Set type: genes linked to the term through PubMed papers that mention both

Genes (15):
- irx1b (iroquois homeobox 1b)
- meis1b (Meis homeobox 1 b)
- hoxb4a (homeobox B4a)
- vangl2 (VANGL planar cell polarity protein 2)
- notch1a (notch receptor 1a)
- egr2b (early growth response 2b)
- tshz3b (teashirt zinc finger homeobox 3b)
- spry4 (sprouty homolog 4 (Drosophila))
- rest (RE1-silencing transcription factor)
- med12 (mediator complex subunit 12)
- pbx4 (pre-B-cell leukemia transcription factor 4)
- pbx2 (pre-B-cell leukemia homeobox 2)
- cyp26c1 (cytochrome P450 family 26 subfamily C member 1)
- olig2 (oligodendrocyte lineage transcription factor 2)
- irx7 (iroquois homeobox 7)
